Organism: Homo sapiens
Source: Gene Ontology annotations
Aspect: molecular function
Evidence codes: IEA electronic annotation; ISS sequence or structural similarity

Genes annotated directly (1):
- SLC25A35 (solute carrier family 25 member 35): enables, ISS; IEA

GO term: phosphoenolpyruvate transmembrane transporter activity
Enables the transfer of a phosphoenolpyruvate from one side of a membrane to the other.
Identifier: GO:0089721
Parent terms: is a monocarboxylic acid transmembrane transporter activity; is a organophosphate ester transmembrane transporter activity
